Organism: Homo sapiens
Source: Harmonizome dataset DISEASES Text-mining Gene-Disease Association Evidence Scores
Set type: disease
Association: gene-disease associations from automated text-mining of biomedical literature
Measurement: association by text-mining

Genes (14):
ACAT1, ACAT2, ACAA2, ACAA1, HMGCL, HSD17B10, CUTA, ETFA, GCDH, PC, MMUT, PEX6, SCN2A, PEX2

Set: beta-ketothiolase deficiency
OMIM mapping confirmed by DO. [SN]. (Human Disease Ontology, DOID_14723)
